# loneliness

Organism: Homo sapiens
Source: Harmonizome dataset GeneRIF Biological Term Annotations
Set type: biological term
Association: gene-biological term associations from literature-supported statements describing functions of genes
Measurement: association by literature curation

Genes (8):
OXTR, DRD2, BRCA2, MTHFR, CHRNA4, CRHR1, SLC6A4, BRCA1
